# MP_RIGHT_SIDED_STOMACH

Organism: Mus musculus
Source: MSigDB 2026.2.Mm, Mammalian Phenotype Ontology

stomach is present on the right side of the body instead of the left

Members (31):
1700093K21Rik, Ccdc39, Cfap45, Cfc1, Daw1, Dnaaf11, Dnaaf2, Dnaaf4, Dnah11, Dnah5, Dynll1, Enkur, Foxh1, Foxj1, Gas8, Ift122, Invs, Lrrc56, Mbd4, Megf8, Mmp21, Nat8f5, Odad2, Pierce1, Pkd1l1,
Pkd2, Tbc1d32, Tctn2, Tmem67, Zic2, Zic3

Exact source: MP:0010808
